# PNPLA3

Organism: Homo sapiens
Source: miEAA, NPInter mature

microRNAs (19):
- hsa-miR-1227-3p
- hsa-miR-1281
- hsa-miR-130a-3p
- hsa-miR-146a-3p
- hsa-miR-186-3p
- hsa-miR-23a-3p
- hsa-miR-23b-3p
- hsa-miR-27a-3p
- hsa-miR-3120-3p
- hsa-miR-3130-3p
- hsa-miR-3188
- hsa-miR-369-3p
- hsa-miR-421
- hsa-miR-4252
- hsa-miR-4272
- hsa-miR-543
- hsa-miR-590-3p
- hsa-miR-655-3p
- hsa-miR-658
